Relations of Homo sapiens PRKAB2 in curated interaction databases, through Pathway Commons

PRKAB2 interacts with ABHD11 (IntAct/BioGRID) [PMID 32296183]; ACTA1 (IntAct) [PMID 24625528]; ACTB (IntAct) [PMID 24625528]; ACTMAP (IntAct/BioGRID) [PMID 32296183]; ACTR1A (IntAct) [PMID 24625528]; ADAMTSL4 (IntAct/BioGRID) [PMID 24722188, 32296183]; AGL (IntAct/BioGRID) [PMID 20562859]; AMY1A (BioGRID) [PMID 31900314]; AMY1B (BioGRID) [PMID 31900314]; AMY1C (BioGRID) [PMID 31900314]; ANAPC11 (IntAct/BioGRID) [PMID 32296183]; ARID5A (IntAct/BioGRID) [PMID 32296183]; ATP2A2 (IntAct) [PMID 24625528]; ATP2B1 (IntAct) [PMID 24625528]; ATP5F1B (IntAct) [PMID 24625528]; AUNIP (IntAct/BioGRID) [PMID 32296183]; AVP (IntAct/BioGRID) [PMID 32296183]; BAIAP2L1 (IntAct/BioGRID) [PMID 20562859]; BANP (IntAct/BioGRID) [PMID 24722188, 25416956, 31515488, 32296183]; BEND5 (IntAct/BioGRID) [PMID 24722188, 25416956]; BLZF1 (IntAct/BioGRID) [PMID 24722188, 25416956, 31515488, 32296183]; C2orf42 (IntAct/BioGRID) [PMID 32296183]; C3orf36 (IntAct/BioGRID) [PMID 32296183]; CALCOCO2 (IntAct/BioGRID) [PMID 24722188]; CALM2 (IntAct) [PMID 24625528].
PRKAB2 interacts with CAPZB (IntAct) [PMID 24625528]; CASP2 (IntAct/BioGRID) [PMID 32296183]; CASP6 (IntAct/BioGRID) [PMID 21988832]; CCDC28B (IntAct/BioGRID) [PMID 32296183]; CCDC33 (IntAct/BioGRID) [PMID 21516116, 24722188, 25416956, 31515488, 32296183]; CDC14B (IntAct/BioGRID) [PMID 32296183]; CDC37 (HPRD) [PMID 16306228]; CDSN (BioGRID) [PMID 32296183]; CDX4 (IntAct/BioGRID) [PMID 24722188, 25416956, 31515488]; CFAP68 (IntAct/BioGRID) [PMID 32296183]; CFP (IntAct/BioGRID) [PMID 32296183]; CHST4 (BioGRID) [PMID 31900314]; CLTC (IntAct) [PMID 24625528]; CREB3L1 (IntAct/BioGRID) [PMID 24722188, 25416956]; CRX (IntAct/BioGRID) [PMID 24722188, 25416956, 31515488, 32296183]; CSK (IntAct/BioGRID) [PMID 32707033]; CSNK2B (BioGRID) [PMID 19616115, 21988832]; CYSRT1 (IntAct/BioGRID) [PMID 32296183]; DAO (IntAct/BioGRID) [PMID 21988832, 24722188, 25416956, 31515488]; DCLRE1C (IntAct/BioGRID) [PMID 26186194, 28514442, 31900314]; DDAH2 (IntAct/BioGRID) [PMID 32296183]; DDIT4L (IntAct/BioGRID) [PMID 19616115, 32296183]; DDX5 (IntAct) [PMID 24625528]; DICER1 (BioGRID) [PMID 21988832]; DMWD (IntAct) [PMID 32814053].
PRKAB2 interacts with DNAJA1 (IntAct) [PMID 24625528]; DOK3 (IntAct/BioGRID) [PMID 32296183]; DRG1 (IntAct) [PMID 24625528]; DST (BioGRID) [PMID 19616115]; DYNC1H1 (IntAct) [PMID 24625528]; EEF1A1 (IntAct) [PMID 24625528]; EIF3I (IntAct) [PMID 24625528]; ELL2 (IntAct/BioGRID) [PMID 32296183]; ENTR1 (BioGRID) [PMID 31900314]; EPM2A (IntAct/BioGRID) [PMID 18029386, 28514442]; ESM1 (IntAct/BioGRID) [PMID 32296183]; EXOSC2 (IntAct/BioGRID) [PMID 32707033]; FANCI (IntAct/BioGRID) [PMID 20562859]; FBL (IntAct) [PMID 24625528]; FDX1 (BioGRID) [PMID 19616115]; FGFR1 (IntAct) [PMID 31585087]; FGFR3 (IntAct) [PMID 32814053]; FLNA (IntAct) [PMID 32814053]; FLNC (BioGRID) [PMID 19616115]; GADD45GIP1 (BioGRID) [PMID 33961781]; GATA1 (IntAct/BioGRID) [PMID 24722188, 25416956, 27107012, 32296183]; GATAD2B (IntAct/BioGRID) [PMID 24722188, 25416956]; GCN1 (BioGRID) [PMID 20562859]; GCSAML (IntAct/BioGRID) [PMID 32296183]; GET4 (IntAct/BioGRID) [PMID 19616115, 21516116, 24722188, 25416956, 32296183].
PRKAB2 interacts with GFPT1 (BioGRID) [PMID 20562859]; GOLGA2 (IntAct/BioGRID) [PMID 24722188, 25416956, 27107012, 31515488, 32296183]; GOLGA6L9 (IntAct/BioGRID) [PMID 32296183]; GORASP2 (IntAct/BioGRID) [PMID 32296183]; GPRASP3 (IntAct/BioGRID) [PMID 32296183]; GPT (BioGRID) [PMID 31900314]; GRAPL (IntAct/BioGRID) [PMID 32296183]; GRIN2C (IntAct) [PMID 32814053]; GRN (IntAct/BioGRID) [PMID 21988832, 32814053]; GSC2 (IntAct/BioGRID) [PMID 32296183]; GSN (IntAct) [PMID 32814053]; GYG1 (IntAct/BioGRID) [PMID 20562859, 28514442, 31900314]; GYS1 (IntAct/BioGRID) [PMID 20562859, 28514442, 33961781]; H1-1 (BioGRID) [PMID 33961781]; H2BC21 (IntAct) [PMID 24625528]; H3C13 (IntAct) [PMID 24625528]; H3C14 (IntAct) [PMID 24625528]; H3C15 (IntAct) [PMID 24625528]; H4C1 (IntAct) [PMID 24625528]; H4C11 (IntAct) [PMID 24625528]; H4C12 (IntAct) [PMID 24625528]; H4C13 (IntAct) [PMID 24625528]; H4C14 (IntAct) [PMID 24625528]; H4C15 (IntAct) [PMID 24625528]; H4C16 (IntAct) [PMID 24625528].
PRKAB2 interacts with H4C2 (IntAct) [PMID 24625528]; H4C3 (IntAct) [PMID 24625528]; H4C4 (IntAct) [PMID 24625528]; H4C5 (IntAct) [PMID 24625528]; H4C6 (IntAct) [PMID 24625528]; H4C8 (IntAct) [PMID 24625528]; H4C9 (IntAct) [PMID 24625528]; HNF4A (BIND) [PMID 14988562]; HNRNPA2B1 (IntAct) [PMID 24625528]; HNRNPH1 (IntAct) [PMID 24625528]; HSF1 (IntAct) [PMID 25425574]; HSP90AA1 (IntAct/HPRD) [PMID 16306228, 24625528]; HSP90AB1 (IntAct) [PMID 24625528]; HSPA1A (HPRD) [PMID 16306228]; HSPA1B (HPRD) [PMID 16306228]; HSPA8 (IntAct) [PMID 24625528]; HSPB1 (IntAct) [PMID 32814053]; IGF2BP1 (IntAct) [PMID 24625528]; IHO1 (IntAct/BioGRID) [PMID 24722188, 25416956, 27107012]; IKZF1 (IntAct/BioGRID) [PMID 24722188, 25416956]; IKZF3 (IntAct/BioGRID) [PMID 21516116, 24722188, 25416956, 27107012, 31515488, 32296183]; IL37 (IntAct/BioGRID) [PMID 32296183]; ILF2 (IntAct) [PMID 24625528]; IRAK1BP1 (IntAct/BioGRID) [PMID 32296183]; KATNBL1 (IntAct/BioGRID) [PMID 32296183].
PRKAB2 interacts with KCTD5 (IntAct/BioGRID) [PMID 21988832]; KHDC4 (IntAct/BioGRID) [PMID 32296183]; KIF1B (IntAct) [PMID 32814053]; KLF15 (IntAct/BioGRID) [PMID 24722188, 25416956, 29892012, 31515488, 32296183]; KPNB1 (IntAct) [PMID 24625528]; KRBOX4 (IntAct/BioGRID) [PMID 32296183]; KRT31 (IntAct/BioGRID) [PMID 32296183]; KRT40 (IntAct/BioGRID) [PMID 25416956, 32296183]; KRTAP1-1 (IntAct/BioGRID) [PMID 32296183]; KRTAP1-3 (IntAct/BioGRID) [PMID 27107012, 32296183]; KRTAP10-11 (IntAct/BioGRID) [PMID 32296183]; KRTAP10-3 (BioGRID) [PMID 25416956]; KRTAP10-5 (IntAct/BioGRID) [PMID 25416956]; KRTAP10-7 (IntAct/BioGRID) [PMID 25416956, 32296183]; KRTAP10-8 (IntAct/BioGRID) [PMID 25416956, 32296183]; KRTAP10-9 (IntAct/BioGRID) [PMID 25416956, 32296183]; KRTAP17-1 (IntAct/BioGRID) [PMID 32296183]; KRTAP2-3 (BioGRID) [PMID 32296183]; KRTAP2-4 (IntAct/BioGRID) [PMID 32296183]; KRTAP3-3 (IntAct/BioGRID) [PMID 32296183]; KRTAP4-12 (IntAct/BioGRID) [PMID 25416956]; KRTAP4-2 (IntAct/BioGRID) [PMID 25416956]; KRTAP4-5 (IntAct/BioGRID) [PMID 32296183]; KRTAP5-9 (IntAct/BioGRID) [PMID 25416956, 32296183]; KRTAP9-2 (IntAct/BioGRID) [PMID 25416956, 32296183].
PRKAB2 interacts with KRTAP9-3 (IntAct/BioGRID) [PMID 32296183]; KRTAP9-4 (IntAct/BioGRID) [PMID 25416956]; KRTAP9-8 (IntAct/BioGRID) [PMID 32296183]; LAMTOR1 (BioGRID) [PMID 33961781]; LHX3 (IntAct/BioGRID) [PMID 32296183]; LRIF1 (IntAct/BioGRID) [PMID 32296183]; LZTS1 (IntAct/BioGRID) [PMID 32296183]; LZTS2 (IntAct/BioGRID) [PMID 24722188, 25416956]; MAGED1 (IntAct/BioGRID) [PMID 24722188, 25416956]; MAJIN (IntAct/BioGRID) [PMID 32296183]; MAP3K15 (IntAct/BioGRID) [PMID 20562859]; MAP3K5 (IntAct/BioGRID) [PMID 20562859]; MAP3K6 (IntAct/BioGRID) [PMID 20562859]; MAST3 (IntAct/BioGRID) [PMID 20562859]; MAT2A (IntAct) [PMID 32814053]; MAX (BIND) [PMID 12808131]; MCL1 (IntAct/BioGRID) [PMID 26186194, 28514442, 33961781]; MDFI (IntAct/BioGRID) [PMID 24722188, 25416956, 27107012, 31515488, 32296183]; MEOX2 (IntAct/BioGRID) [PMID 24722188, 25416956]; METTL21EP (BioGRID) [PMID 31900314]; METTL27 (IntAct/BioGRID) [PMID 32296183]; MID1IP1 (BioGRID) [PMID 33961781]; MORN3 (IntAct/BioGRID) [PMID 32296183]; MRPL27 (IntAct/BioGRID) [PMID 32707033]; MYC (BIND) [PMID 12808131].
PRKAB2 interacts with MYH10 (IntAct) [PMID 24625528]; MYL12B (IntAct) [PMID 24625528]; MYL6 (IntAct) [PMID 24625528]; MYO6 (IntAct) [PMID 24625528]; NAB2 (IntAct/BioGRID) [PMID 32296183]; NCCRP1 (BioGRID) [PMID 31900314]; NEB (IntAct/BioGRID) [PMID 28514442]; NEBL (IntAct/BioGRID) [PMID 24722188]; NET1 (IntAct/BioGRID) [PMID 20562859]; NHLRC4 (IntAct/BioGRID) [PMID 32296183]; NPEPPS (IntAct) [PMID 24625528]; NUTM1 (BioGRID) [PMID 32296183]; OXER1 (IntAct/BioGRID) [PMID 32296183]; PABPC1 (IntAct) [PMID 24625528]; PARS2 (BioGRID) [PMID 31900314]; PCBP2 (IntAct) [PMID 24625528]; PDE6G (IntAct/BioGRID) [PMID 32296183]; PDE6H (IntAct/BioGRID) [PMID 32296183]; PDGFRB (IntAct) [PMID 31585087]; PFDN5 (IntAct/BioGRID) [PMID 32296183]; PHB1 (IntAct) [PMID 24625528]; PHB2 (IntAct) [PMID 24625528]; PHKG2 (IntAct/BioGRID) [PMID 28514442, 33961781]; PIAS2 (IntAct/BioGRID) [PMID 24722188, 25416956]; PIGR (BioGRID) [PMID 31900314].
PRKAB2 interacts with PLEKHG7 (IntAct/BioGRID) [PMID 32296183]; PNMA1 (IntAct/BioGRID) [PMID 27107012]; POLR3K (BioGRID) [PMID 33961781]; PPP1CB (IntAct) [PMID 24625528]; PPP1R13B (IntAct/BioGRID) [PMID 32296183]; PPP1R16A (IntAct/BioGRID) [PMID 32296183]; PPP1R3B (BioGRID) [PMID 19171932]; PPP1R3C (BioGRID) [PMID 19171932]; PPP1R3D (BioGRID) [PMID 31900314]; PRDM14 (IntAct/BioGRID) [PMID 24722188, 32296183]; PRH1 (IntAct) [PMID 20562859]; PRH2 (IntAct) [PMID 20562859]; PRKAA1 (IntAct/BioGRID/HPRD) [PMID 8626596, 16306228, 20562859, 21988832, 22363791, 23455922 and 10 more]; PRKAA2 (IntAct/BioGRID) [PMID 17012231, 19616115, 20562859, 24722188, 25416956, 28514442 and 5 more]; PRKAB1 (IntAct/BioGRID/HPRD) [PMID 16306228, 17353931, 20562859, 28514442, 31900314, 33961781]; PRKAG1 (IntAct/BioGRID/HPRD) [PMID 10698692, 16306228, 19616115, 20562859, 21988832, 24625528 and 8 more]; PRKAG2 (IntAct/BioGRID/HPRD) [PMID 10698692, 20562859, 26186194, 28514442, 31900314, 32707033 and 1 more]; PRKAG3 (IntAct/BioGRID) [PMID 10698692, 28514442, 31900314, 32296183, 32707033, 33961781]; PRKDC (IntAct/BioGRID) [PMID 20562859]; PRKN (BioGRID) [PMID 35256949]; PROKR1 (BioGRID) [PMID 31900314]; PSMD11 (IntAct/BioGRID) [PMID 19616115, 32296183]; PSME3 (IntAct/BioGRID) [PMID 24722188, 25416956, 27107012, 32296183]; PUS3 (IntAct/BioGRID) [PMID 32707033]; PYGB (IntAct/BioGRID) [PMID 28514442].
PRKAB2 interacts with PYGM (IntAct/BioGRID) [PMID 24722188, 25416956, 32296183]; QKI (IntAct/BioGRID) [PMID 32296183]; RAB3IP (IntAct/BioGRID) [PMID 32296183]; RACK1 (IntAct/BioGRID) [PMID 19616115, 24625528]; RAN (IntAct) [PMID 24625528]; RANBP9 (IntAct/BioGRID) [PMID 32707033]; RB1CC1 (IntAct/BioGRID) [PMID 20562859]; RBM48 (IntAct/BioGRID) [PMID 32296183]; RBPMS (IntAct/BioGRID) [PMID 24722188, 27107012]; REL (IntAct/BioGRID) [PMID 24722188, 32296183]; RFC1 (IntAct/BioGRID) [PMID 32707033]; RHEBL1 (IntAct/BioGRID) [PMID 24722188, 25416956, 32296183]; RIMBP3 (IntAct/BioGRID) [PMID 24722188, 25416956]; RNF11 (IntAct) [PMID 32814053]; RNF144B (BioGRID) [PMID 32296183]; ROR2 (IntAct/BioGRID) [PMID 32296183]; RPH3AL (IntAct/BioGRID) [PMID 32296183]; RPL10A (IntAct) [PMID 24625528]; RPL11 (IntAct) [PMID 24625528]; RPL12 (IntAct) [PMID 24625528]; RPL18A (IntAct) [PMID 24625528]; RPL21 (IntAct) [PMID 24625528]; RPL23 (IntAct) [PMID 24625528]; RPL23A (IntAct) [PMID 24625528]; RPL24 (IntAct) [PMID 24625528].
PRKAB2 interacts with RPL26 (IntAct) [PMID 24625528]; RPL27 (IntAct) [PMID 24625528]; RPL28 (IntAct) [PMID 24625528]; RPL30 (IntAct) [PMID 24625528]; RPL31 (IntAct) [PMID 24625528]; RPL34 (IntAct) [PMID 24625528]; RPL37A (IntAct) [PMID 24625528]; RPL38 (IntAct) [PMID 24625528]; RPL7A (IntAct) [PMID 24625528]; RPL8 (IntAct) [PMID 24625528]; RPS10 (IntAct) [PMID 24625528]; RPS11 (IntAct) [PMID 24625528]; RPS13 (IntAct) [PMID 24625528]; RPS14 (IntAct) [PMID 24625528]; RPS15 (IntAct) [PMID 24625528]; RPS16 (IntAct) [PMID 24625528]; RPS18 (IntAct) [PMID 24625528]; RPS2 (IntAct) [PMID 24625528]; RPS25 (IntAct) [PMID 24625528]; RPS3 (IntAct) [PMID 24625528]; RPS4X (IntAct) [PMID 24625528]; RPS8 (IntAct) [PMID 24625528]; RPS9 (IntAct) [PMID 24625528]; RPSA (IntAct) [PMID 24625528]; RUVBL1 (IntAct) [PMID 24625528].
PRKAB2 interacts with RUVBL2 (IntAct) [PMID 24625528]; SAMD4A (IntAct/BioGRID) [PMID 32296183]; SCRIB (BioGRID) [PMID 33961781]; SERINC1 (BioGRID) [PMID 31900314]; SERPINA12 (BioGRID) [PMID 31900314]; SERTAD2 (IntAct/BioGRID) [PMID 32296183]; SH3PXD2A (IntAct/BioGRID) [PMID 20562859]; SHANK3 (BioGRID) [PMID 31900314]; SLC25A5 (IntAct/HPRD) [PMID 16306228, 24625528]; SLC9A5 (BioGRID) [PMID 33961781]; SMARCB1 (IntAct/BioGRID) [PMID 32296183]; SMUG1 (IntAct/BioGRID) [PMID 32296183]; SNRPB (IntAct) [PMID 24625528]; SNRPD3 (IntAct) [PMID 24625528]; SPCS3 (IntAct) [PMID 24625528]; SPRED1 (IntAct) [PMID 32814053]; SPRY1 (IntAct/BioGRID) [PMID 32296183]; SPRY2 (IntAct/BioGRID) [PMID 24722188, 25416956, 32296183]; SSC4D (BioGRID) [PMID 32296183]; SSX2IP (BioGRID) [PMID 27107012]; STBD1 (IntAct/BioGRID) [PMID 28514442, 33961781]; STIM2 (IntAct/BioGRID) [PMID 20562859, 28514442, 33961781]; STX11 (IntAct/BioGRID) [PMID 24722188, 25416956]; STX19 (IntAct/BioGRID) [PMID 24722188, 25416956]; TADA2A (IntAct/BioGRID) [PMID 24722188].
PRKAB2 interacts with TAF1 (BIND) [PMID 12808131]; TASOR2 (IntAct/BioGRID) [PMID 24722188, 25416956]; TCF12 (IntAct/BioGRID) [PMID 32296183]; TCF19 (IntAct/BioGRID) [PMID 32296183]; TCF4 (IntAct/BioGRID) [PMID 24722188]; TCF7L2 (IntAct/BioGRID) [PMID 32296183]; TGM7 (IntAct/BioGRID) [PMID 32296183]; THOC6 (IntAct/BioGRID) [PMID 32707033]; TLE5 (IntAct/BioGRID) [PMID 27107012, 32296183]; TNNI1 (IntAct/BioGRID) [PMID 32296183]; TP53 (IntAct/BioGRID) [PMID 27107012]; TP53BP2 (BioGRID) [PMID 24722188]; TP53RK (IntAct/BioGRID) [PMID 32707033]; TPM1 (IntAct) [PMID 24625528]; TPM3 (IntAct) [PMID 24625528]; TRAF1 (IntAct/BioGRID) [PMID 27107012]; TRAF2 (IntAct/BioGRID) [PMID 21516116, 24722188, 25416956, 32296183]; TRAK2 (IntAct/BioGRID) [PMID 26186194, 28514442]; TRIB3 (IntAct/BioGRID) [PMID 32296183]; TRIM10 (IntAct/BioGRID) [PMID 24722188]; TRIM11 (IntAct/BioGRID) [PMID 28514442]; TRIM14 (IntAct/BioGRID) [PMID 32296183]; TRIM35 (IntAct/BioGRID) [PMID 32296183]; TRIM42 (IntAct/BioGRID) [PMID 32296183]; TRIM54 (IntAct/BioGRID) [PMID 31391242, 32296183].
PRKAB2 interacts with TRIM55 (BioGRID) [PMID 31391242]; TRIM63 (BioGRID) [PMID 31391242]; TSR2 (IntAct/BioGRID) [PMID 32296183]; TTC23 (IntAct/BioGRID) [PMID 32296183]; TUBA1A (IntAct) [PMID 24625528]; TUBA1C (IntAct) [PMID 24625528]; TUBA4A (IntAct) [PMID 24625528]; TUBB (IntAct) [PMID 24625528]; TUBB2A (IntAct) [PMID 24625528]; TUBB4B (IntAct) [PMID 24625528]; UBAP2L (IntAct/BioGRID) [PMID 32707033]; UBQLN1 (IntAct) [PMID 32814053]; UBXN11 (IntAct/BioGRID) [PMID 24722188, 25416956]; ULK1 (BioGRID) [PMID 20562859]; ULK2 (IntAct) [PMID 20562859]; USP54 (IntAct/BioGRID) [PMID 32296183]; VBP1 (IntAct/BioGRID) [PMID 32296183]; VDAC1 (IntAct) [PMID 24625528]; VPS28 (IntAct/BioGRID) [PMID 32296183]; WDR83 (IntAct/BioGRID) [PMID 32296183]; YAP1 (BioGRID) [PMID 31900314]; YPEL3 (BioGRID) [PMID 32296183]; YWHAE (IntAct) [PMID 24625528]; YY1AP1 (BioGRID) [PMID 21988832]; ZBTB32 (IntAct/BioGRID) [PMID 24722188].
PRKAB2 interacts with ZC2HC1C (IntAct/BioGRID) [PMID 32296183]; ZFP90 (IntAct/BioGRID) [PMID 32296183]; ZMYND19 (IntAct/BioGRID) [PMID 32296183]; ZNF177 (IntAct/BioGRID) [PMID 32296183]; ZNF236 (IntAct/BioGRID) [PMID 32296183]; ZNF474 (IntAct/BioGRID) [PMID 32296183]; ZNF526 (IntAct/BioGRID) [PMID 32296183]; ZNF581 (IntAct/BioGRID) [PMID 32296183].
PRKAB2 is in a complex with PRKAA1 (IntAct/CORUM) [PMID 14681455, 17038425, 25412657, 30423971]; PRKAA2 (IntAct/CORUM) [PMID 14681455, 17038425, 25412657, 29657085, 30423971]; PRKAG1 (IntAct/CORUM) [PMID 14681455, 17038425, 25412657, 29657085, 30423971]; PRKAG2 (IntAct) [PMID 14681455, 25412657, 30423971]; PRKAG3 (IntAct/CORUM) [PMID 14681455, 17038425, 25412657, 30423971].